Transcription factor: Myod1 (myogenic differentiation 1) (part 6 of 7)
Species: Mus musculus
Database: UniBind robust binding sites
Method: ChIP-seq peaks with a well-placed motif match, within 1000 bases of a transcription start site; from most of the collection's experiments

Genes with a site, most supported first, continued:
Med23, Arg1, ENSMUSG00000112758, ENSMUSG00000112371, L3mbtl3, Gm54624, 2310057J18Rik, Rnf146, Gm30698, Cenpw, Rnf217, Gm47940, Dse, ENSMUSG00000111876, Nt5dc1, Gm47054, Hdac2, Marcks, Tube1, Fam229b, Rev3l, Traf3ip2os1, ENSMUSG00000111620, Rpf2, Mettl24,
ENSMUSG00000085666, Foxo3, ENSMUSG00000088165, Nr2e1, Scml4, Bend3, Rtn4ip1, Crybg1, ENSMUSG00000075162, Atg5, Gm48066, ENSMUSG00000077082, Popdc3, Gm15934, Popdc1, Gm47502, ENSMUSG00000094681, Gm3473, Rfx6, Dcbld1, Rps19-ps10, Nus1, Gm47609, Gm47621, ENSMUSG00000112528,
Msl3l2, Gja1, ENSMUSG00000112345, Gcc2, Ranbp2, Ccdc138, Edar, P4ha1, Pla2g12b, Mcu, ENSMUSG00000071280, Anapc16, Ascc1, Unc5b, Pcbd1, Adamts14, Eif4ebp2, Sar1a, ENSMUSG00000112581, Gm48353, Slc25a16, Dna2, Herc4, ENSMUSG00000045391, Gm28139,
1110002J07Rik, Gm26576, ENSMUSG00000074999, 4930563J15Rik, ENSMUSG00000112793, Fam13c, Gm48023, ENSMUSG00000112566, 1700049L16Rik, Zwint, Gm46234, Derl3, Mir6409, 1700094J05Rik, Lss, ENSMUSG00000112721, Pcbp3, Col18a1, Pofut2, Gm10941, Krtap12-24, Krtap10-22, Gm22394, Gm22871, Trpm2,
Icosl, Pwp2, Pdxk, Casp14, Mir6909, Shc2, Gm47163, Madcam1, Rnf126, Mir6910, Gm17134, Arid3a, Arhgap45, Stk11, Dazap1, Rps15, Plk5, Gm15124, Gm15123, Uqcr11, ENSMUSG00000089228, Abhd17a, Gm29093, Btbd2, Mob3a,
Izumo4, Oaz1, Sppl2b, Lsm7, Lmnb2, Creb3l3, Dapk3, ENSMUSG00000053603, Apba3, Mrpl54, Pip5k1c, Gipc3, Tektip1, Ankrd24, Zfp873, Nfyb, Gm4799, Aldh1l2, Appl2, Gm34184, Nuak1, Gm47962, Tcp11l2, Rfx4, Fhl4,
Pwp1, Bpifc, Gm48461, Gm48463, Gm48464, Gm18876, Ttc41, ENSMUSG00000054027, Gm48195, ENSMUSG00000112222, Washc3, Dram1, Utp20, Ano4, Gas2l3, Slc17a8, Actr6, Bltp3b, Anks1b, Tmpo, 4930534H03Rik, Gm47081, Rmst, Cdk17, Elk3,
Ccdc38, ENSMUSG00000111349, Ndufa12, Gm16155, Gm48868, Gm48880, Gm47599, Ube2n, Gm47708, Gm33377, Gm48428, Mir3966, Dcn, Ccer1, Poc1b, ENSMUSG00000112737, Rlig1, Gm47101, Gm47142, Gm47143, Slc6a15, Ccdc59, Mettl25, Brcc3dc, Gm30262,
Krr1, Gm47419, ENSMUSG00000087853, Rab21, ENSMUSG00000112301, D630029K05Rik, Yeats4, Gm48772, Lyz2, Gm32235, Slc35e3, Gm4065, ENSMUSG00000104443, Gm47461, Cand1, Grip1os3, 9230105E05Rik, Msrb3, ENSMUSG00000086522, Tbc1d30, D930020B18Rik, Srgap1, Gm47972, Os9, Gm47200,
Gli1, Inhbe, Nxph4, Lrp1, Rdh7, Ptges3, Apof, Il23a, Gm23241, Gm23182, Ankrd52, Mir6914, Mir6916, Ikzf4, Gm26876, Bloc1s1, Gm25494, Or6c3, Or6c211, Gm12735, ENSMUSG00000082658, Pik3ip1, Gm12592, Gm11947, Morc2a,
Tug1, Gal3st1, Lif, Gm11959, Zmat5, Uqcr10, Cabp7, Nf2, Nipsnap1, Gas2l1, Gm11962, Ccdc117, Pold2, Ykt6, Nudcd3, A730071L15Rik, Gm24313, ENSMUSG00000065686, Tbrg4, Gm11982, Igfbp1, Pom121l12, 1700046C09Rik, Vstm2a, Egfr,
Fbxo48, Eldr, C1d, Gm12018, Gm12041, Wdpcp, Mdh1, ENSMUSG00000092626, Cct4, Fam161a, ENSMUSG00000089103, Pus10, Pex13, ENSMUSG00000085167, Fancl, Vrk2, ENSMUSG00000068314, Rps27a, Clhc1, Cimip6, Cpeb4, Gm12109, Il9r, Sh3pxd2b, Rpsa-ps4,
Gabrp, Slit3, ENSMUSG00000080749, Gabrg2, Pttg1, Slu7, Adra1b, 4930597A21Rik, Sft2d1rt, Havcr1, Rack1, Gm25296, Trim41, Irgm1, 9930111J21Rik2, Or2v1, Or2y11, Cnot6, Mir6919, Ltc4s, Gm26542, Hnrnph1, Zfp2, Nhp2, Trappc2b,
Gm39822, Cdkl3, Skp1, Gm12209, Zcchc10, ENSMUSG00000049427, Sowaha, ENSMUSG00000054450, Carinh, P4ha2, Rapgef6, Hint1, Atox1, ENSMUSG00000081107, G3bp1, Galnt10, Gm24582, Cnot8, Gemin5, ENSMUSG00000087347, Sh3bp5l, Or2t47, Or2ab1, Cfap144, H2bc27,
ENSMUSG00000106175, Guk1, Mrpl55, 2610507I01Rik, 2310033P09Rik, ENSMUSG00000072898, Wnt9a, Zfp867, Gm12262, Zkscan17, 4933439C10Rik, ENSMUSG00000088950, Pemt, ENSMUSG00000098502, Tom1l2, Drc3, Gid4, Atpaf2, Top3a, Smcr8, Shmt1, Tmem11, Map2k3, Map2k3os, Aldh3a1,
Aldh3a2, Gm12273, Snord49b, Snord49a, 2410006H16Rik, ENSMUSG00000085170, Zfp286, Tvp23b, Mir744, Zkscan6, Tmem238l, Mir6923, ENSMUSG00000087058, Gas7, Rpl26, Pfas, Aurkb, Tmem107, Gm12309, Sox15, Cd68, Senp3, Tnfsf13os, Tnfsfm13, Tnfsf12,
Tnk1, Mir6924, Ctdnep1, Elp5, ENSMUSG00000105100, Gabarap, Phf23, Mir324, Dlg4, Bacc1, Gm21988, Rnasek, Pelp1, Med11, Slc25a11, Rnf167, Pfn1, Rpain, Nup88, C1qbp, ENSMUSG00000084599, Mybbp1a, Ncbp3, Tax1bp3, Emc6,
Gm12329, Pafah1b1, Mnt, ENSMUSG00000085765, Ovca2, Slc43a2, Inpp5k, Rflnb, Dbil5, Gemin4, Timm22, Abr, Gosr1, Blmh, Nsrp1, Mir423, Abhd15, Gm10392, Mir144, ENSMUSG00000070065, ENSMUSG00000104813, Rpl23a, ENSMUSG00000065676, Bltp2, Spag5,
Sarm1, Lgals9, Nf1, Gm11199, Omg, Rab11fip4, ENSMUSG00000086474, Suz12, Rhbdl3, Zfp207, Gm11422, Lig3, Gm11423, Fndc8, ENSMUSG00000111857, AA465934, Gm11429, Ddx52, Tada2a, Lhx1, Lhx1os, Myo19, Pigw, Usp32, Appbp2,
Appbp2os, Mir5110, Ints2, Cltc, ENSMUSG00000096205, Septin4, Srsf1, Gm11508, ENSMUSG00000081304, Scpep1, Wfikkn2, Luc7l3, Epn3, Lrrc59, ENSMUSG00000085992, Kat7, Gm11520, Slc35b1, Gm29477, Abi3, Gm29202, Hoxb6, Mir10a, Hoxb3os, Mllt6,
Spmap1, Snora21, Rpl23, Rpl19, ENSMUSG00000084457, Gm20644, Ppp1r1b, Gm12352, Lrrc3c, Gm22059, Thra, Wipf2, Ccr7, Krt40, Krtap2-21, Gm52959, Gm14188, Krtap9-20, Krtap31-2, Krt34, Krt15, ENSMUSG00000099193, Kat2a, Hspb9, Rab5c,
Hcrt, Cavin1, Atp6v0a1, Retreg3, Tubg1, Vps25, Wnk4, Aoc2, Aarsd1, Ifi35, Rdm1, Arl4d, Dhx8, ENSMUSG00000085594, G6pc3, Hrob, Tmub2, Slc4a1, Fzd2, ENSMUSG00000076129, Psmb5-ps, Eftud2, Dnaaf19, Fam187a, Arhgap27,
Rprml, Wnt3, Gm11653, Cyb561, Gm9910, Ace, Kcnh6, Taco1, ENSMUSG00000085255, ENSMUSG00000075480, ENSMUSG00000088702, Ccdc47, Ftsj3, Psmc5, Helz, ENSMUSG00000059706, Prkca, Axin2, Gm11684, Map2k6, ENSMUSG00000081088, ENSMUSG00000087259, Gm11699, Fads6, Mrpl58,
Nt5c, Recql5, Sap30bp, Unc13d, Fbf1, Acox1, Ten1, Ubald2, Sphk1, Prcd, ENSMUSG00000056032, Gm34418, ENSMUSG00000054418, Tnrc6c, Gm11724, Cant1, Enpp7, Ccdc40, Tbc1d16, A930037H05Rik, Rptor, Mir338, Mir3065, Slc38a10, ENSMUSG00000085636,
ENSMUSG00000104657, 0610009L18Rik, Actg1, Oxld1, Ccdc137, ENSMUSG00000084983, Alyref, Anapc11, Npb, Mafg, Aspscr1, Cenpx, Dcxr, Cbr2, Dus1l, Cd7, Cybc1, Wdr45b, Mir7236, Tbcd, Zfp750, Qtgal, Metrnl, Gm48511, Dnmt3aos,
Dnajc27, Cenpo, Ptrhd1, ENSMUSG00000084597, Gm48610, Wdcp, Gm48532, Sdc1, ENSMUSG00000096940, Gm47391, Matn3, Gm48792, 9530020I12Rik, Rpl21-ps2, Gm19084, Gm48584, Gm48607, Gm48605, Rock2, Cimip5, Pdia6, Atp6v1c2, Hpcal1, Gm49326, ENSMUSG00000069755,
3110053B16Rik, Gm20535, Taf1b, Colec11, Gm48904, Sh3yl1, Acp1, Fam110c, Gm29542, Gm29541, Gm25913, Prkar2b, Gm47928, Ccdc71l, Sypl1, Cdhr3, Gm47506, ENSMUSG00000113792, Gm25438, ENSMUSG00000113064, Meox2, Gm48713, ENSMUSG00000113092, Gm18939, ENSMUSG00000077613,
Gm47376, Dnajb9, Mir5627, Gm48181, Gm48518, Gm36971, Foxg1, 1700008C04Rik, Gm40421, Scfd1, Dtd2, ENSMUSG00000113179, ENSMUSG00000096349, Snx6, Cfl2, ENSMUSG00000113209, Gm24296, ENSMUSG00000113467, Mbip, Mipol1, Prps1l3, Clec14a, Gm2649, Gemin2, Trappc6b,
ENSMUSG00000077218, Rps29, ENSMUSG00000099021, ENSMUSG00000105788, ENSMUSG00000106279, Lrr1, Pole2, Gm47545, Klhdc1, ENSMUSG00000099250, ENSMUSG00000105145, ENSMUSG00000105398, Gm24449, L2hgdh, Dmac2l, ENSMUSG00000020992, Gm19221, Trim9, ENSMUSG00000112945, Tmx1, Gm47290, Gm48866, Actr10, Timm9, 2700049A03Rik,
ENSMUSG00000113278, L3hypdh, ENSMUSG00000113976, Dhrs7l, 4930447C04Rik, Six6, Six4, Kcnh5, ENSMUSG00000118552, Syne2, Gm47525, Hspa2, 4930426I24Rik, Plekhg3, Mir5135, Gm47218, Gm48224, Pals1, Plek2, Pigh, Arg2, Gm17195, Rad51b, ENSMUSG00000097729, ENSMUSG00000112701,
ENSMUSG00000044062, Plekhd1, Med6, Gm49749, Zfyve1, ENSMUSG00000113881, Gm47681, Papln, Acot4, Aldh6a1, Lin52, Nek9, Jdp2, Gm47863, Gm47901, Angel1, Tmem63c, ENSMUSG00000113011, 4930473H19Rik, Nrxn3, Tshr, ENSMUSG00000077096, Sel1l, Gm48011, ENSMUSG00000064412,
Galc, Gm47439, Gm47566, ENSMUSG00000113341, Gm47138, ENSMUSG00000113268, Gm48296, Rps6ka5, Gpr68, Mir1190, Ppp4r3a, D130020L05Rik, Tc2n, Gm20701, Lgmn, Btbd7, Ddx24, Serpina3f, Serpina3h, Serpina3i, D430019H16Rik, Vrk1, 1700121N20Rik, Gm17031, ENSMUSG00000090607,
Ccnk, Setd3, ENSMUSG00000113306, ENSMUSG00000098466, Mir300, 6030440G07Rik, 4930595D18Rik, Lbhd2, Coa8, Bag5, Zfyve21, Xrcc3, Tdrd9, Mir6939, ENSMUSG00000103898, Pld4, Clba1, Cdca4, Nudt14, Btbd6, ENSMUSG00000104729, Mta1, Zfp386, Rapgef5, ENSMUSG00000092720,
Tasor2, Calml3, Gm28465, Gm48825, Gm48888, ENSMUSG00000114138, Gm16419, Actn2, Heatr1, Gm18259, B3galnt2, Gm18856, Tbce, Hecw1, Psma2, Mrpl32, AW209491, Gli3, Yae1d1, Gm48778, Sfrp4, Pgbd1, ENSMUSG00000085788, Zscan26, Zkscan4,
Zkscan8, Or2w6, H2bc12, H2ac12, H4c9, H2bc11, H2ac11, ENSMUSG00000105433, Btn1a1, H4c8, Gm11335, H2ac10, ENSMUSG00000105109, H4c4, H2bc1, H2ac1, Gmnn, Gm22358, Mrs2, ENSMUSG00000082236, Prl6a1, ENSMUSG00000089749, Gm34639, Gm11364, Cdkal1,
Dusp22, Hus1b, Exoc2, ENSMUSG00000056257, Gm48883, Gm48073, Serpinb1-ps1, Serpinb9b, Gm11383, Serpinb9d, Gm47788, Serpinb9e, Serpinb9f, Gm25043, ENSMUSG00000113398, Serpinb6e, Serpinb6a, 1110046J04Rik, Nqo2, Ripk1, Gm17084, Tubb2a, Gm15908, Fam217a, Eci2,
Gm48626, Gm48767, ENSMUSG00000100760, ENSMUSG00000100932, ENSMUSG00000114665, Ssr1, Riok1, Cage1, Snrnp48, Bmp6, Gm48056, ENSMUSG00000087909, Slc35b3, ENSMUSG00000096932, Gm7201, Gcnt2, Gm48569, ENSMUSG00000100071, Hivep1, Gfod1, Gm33115, Gm47781, Gm27036, 1700029N11Rik, Cap2,
ENSMUSG00000114752, ENSMUSG00000087913, Nup153, Kif13a, Dek, ENSMUSG00000114681, Ptpdc1, Rpl17-ps6, Phf2, ENSMUSG00000086889, Omd, Cenpp, Nol8, Gm25394, Gm47554, Diras2, Sptlc1, Hrh2, Thoc3, 4833439L19Rik, Arl10, Faf2, Sncb, Gm31188, Zfp346,
Gm46415, Gm17617, Gm47816, Rab24, Mxd3, Pdlim7, Ddx41, ENSMUSG00000114633, Txndc15, Pcbd2, Gm47071, Gm28760, Cxcl14, Klhl3, Ubqln1, Gm47918, Ntrk2, Gm34354, ENSMUSG00000021557, ENSMUSG00000114526, Spata31d1b, Gm49354, Gm48194, Platr25, Gm5141,
ENSMUSG00000089854, Ptch1, Ctsl, Cntnap3, Zfp708, Zfp748, 9430065F17Rik, Zfp729b, Zfp85, Zfp273, Krabd5, 4930525G20Rik, Fastkd3, Mtrr, Adcy2, ENSMUSG00000113121, Ube2ql1, Gm26018, Adamts16, Irx2, ENSMUSG00000093587, Gm47902, Irx4, Lpcat1, Tert,
ENSMUSG00000090004, Sdha, Ccdc127, Zfp72, ENSMUSG00000112964, Erap1, Arsk, Skic3, Gm31219, Nr2f1, ENSMUSG00000114639, Cetn3, ENSMUSG00000097793, Gm49223, Cox7c, Rps23, Msh3, Dhfr, Zfyve16, Serinc5, Tbca, Zbed3, Crhbp, Gm48138, Gfm2,
Nsa2, Gm48090, Gm48070, Tmem171, Fcho2, Ptcd2, Mrps27, Gm26559, Bdp1, Serf1, ENSMUSG00000097022, Slc30a5, 5930438M14Rik, ENSMUSG00000114846, Cd180, Cwc27, Srek1ip1, Rnf180, ENSMUSG00000114534, Zswim6, Smim15, Ercc8, Ndufaf2, Mir1904, Plk2,
Mier3, ENSMUSG00000088991, Gm48876, Gm47850, Gm47426, Arl15, Mrps30, ENSMUSG00000097411, Paip1, Tmem267, 3110070M22Rik, Hmgcs1, Gm48342, Gm10406, ENSMUSG00000072723, Gm26661, Gm8396, Flnb, Rpp14, ENSMUSG00000114532, Hmgb3-ps, Fhit, Fhitos, Ptprg, Gm24578,
Synpr, ENSMUSG00000114480, Gm47743, Gm47794, Rarb, Gm48162, ENSMUSG00000105635, Gm7089, Gm21738, Rtraf, Gm48283, Sec24c, Ndst2, Plau, Samd8, Gm10248, 4930519K11Rik, Gm47774, Zmiz1, Mir3075, Gm34059, Slmap, Pde12, ENSMUSG00000096052, Mir7672,
ENSMUSG00000114785, ENSMUSG00000114349, Ccdc66, Gm48004, ENSMUSG00000114815, Il17rb, Chdh, Rft1, Nek4, Uqcc5, Eaf1, Mettl6, Dph3, Oxnad1, Ogdhl, Chat, ENSMUSG00000097794, Slc18a3, ENSMUSG00000115745, Mapk8, Gprin2, Glud1, Shld2, Gm49012, Grid1,
Ccser2, Gpr15lg, Ghitm, Gm7324, Gm17208, Gm17187, Psmc6, ENSMUSG00000086124, Ubb-ps, Cdkn3, Gm48949, Wdhd1, Socs4, Gm49150, Mapk1ip1l, ENSMUSG00000114977, 4930538L07Rik, ENSMUSG00000062081, Otx2, Gm49154, Slc35f4, ENSMUSG00000108380, Ndrg2, Gm16617, Gm49258,
Or4e5, Trav14d-3-dv8, Trav12-1, Trav12-2, Trav5-2, Trav3-3, Traj34, Traj33, Traj22, Dad1, Oxa1l, Mir686, Acin1, 1700123O20Rik, Efs, Il25, Thtpa, Ap1g2, Gm49020, ENSMUSG00000115125, Psme1, Emc9, Mdp1, Rabggta, Dhrs1,
Nop9, Ltb4r2, Ripk3, Gzmb, Mphosph8, Btf3-ps18, Pspc1, Eef1akmt1, 1700039M10Rik, Ska3, Mrpl57, Zdhhc20, Rcbtb1, Gm16301, Cab39l, Setdb2, Nup58, Mipep, Mipepos, Ebpl, Trim13, Gucy1b2, Gm5802, ENSMUSG00000114571, Fam124a,
Ctsb, Gm4151, Fam167a, Prss51, Prss52, 4930471C04Rik, Fbxo16, Gm48449, Pnoc, Elp3, Esco2, Ebf2, ENSMUSG00000093744, ENSMUSG00000093634, Nefl, Chmp7, Ccar2, Gm4240, Slc39a14, ENSMUSG00000088717, Lgi3, Reep4, Gm49289, Esd, Lrch1,
Zc3h13, Gm23622, Tpt1, Gm4285, Gtf2f2, Gpalpp1, Nufip1, ENSMUSG00000115092, Enox1, Dnajc15, ENSMUSG00000092774, ENSMUSG00000115450, Akap11, Gm49016, Mtrf1, Kbtbd7, Cnmd, Gm49542, Pcdh17, Gm49061, 4930474H20Rik, ENSMUSG00000083933, Klhl1, Dach1, Bora,
Mzt1, Uchl3, Cln5, Fbxl3, Gm37910, ENSMUSG00000092664, Mir19a, Mir20a, Mir92-1, Mir19b-1, Gpc6, Tgds, Cldn10, Gm49179, Gm49768, Hs6st3, Rap2a, ENSMUSG00000084476, Ipo5, ENSMUSG00000085133, Slc15a1, Ubac2, ENSMUSG00000102112, Gpr18, Tm9sf2,
ENSMUSG00000085615, Card6, Prkaa1, Gm8043, ENSMUSG00000094402, Gdnf, Nup155, Nipbl, Gm37310, Slc1a3, Brix1, Rad1, ENSMUSG00000115151, Gm29742, C1qtnf3, Amacr, Basp1, Marchf11, Gm6330, Gm19883, Dnah5, Gm26163, ENSMUSG00000055416, Ankrd33b, Ropn1l,
Gm49208, Cct5, Atpsckmt, Gm49188, Rida, Pop1, ENSMUSG00000115345, Gm48961, Polr2k, Gm23754, Gm34093, Gm49246, Snx31, ENSMUSG00000105494, Gm34529, Gm49311, Gm22353, Ubr5, Gm49312, Gm35167, Gm49314, Lrp12, Gm24751, Trhr, Gm25093,
ENSMUSG00000060530, ENSMUSG00000072584, Taf2, Zhx2, Tbc1d31, Sack1a, Fam91a1, Tyw2, Gm36617, Gm37947, Pvt1, ENSMUSG00000098998, ENSMUSG00000115752, Efr3a, Fam135b, Gm10362, Slc45a4, Mroh5, 4933427E11Rik, Jrk, Psca, Gm28976, ENSMUSG00000100880, Gm29126, ENSMUSG00000101132,
Gm37042, Ly6g2, Gfus, Zfp623, Mapk15, Smpd5, Ppp1r16a, Gpt, Lrrc24, C030006K11Rik, Zfp7, Gm49527, Rpl8, ENSMUSG00000095245, ENSMUSG00000116298, Rbfox2, ENSMUSG00000086467, Apol11a, Cacng2, ENSMUSG00000092375, Gm26329, Cimip4, Sstr3, Elfn2, Eif3l,
Micall1, Polr2f, 1700088E04Rik, Cby1, Fam227a, Tomm22, Josd1, Sun2, Gm16576, Rpl3, ENSMUSG00000105167, Tab1, Mgat3, Gm23220, Mchr1, ENSMUSG00000092325, Zc3h7b, Tob2, Polr3h, Snu13, Mir33, Shisa8, Gm49503, Wbp2nl, Naga,
Ndufa6, Cyp2d22, Mir3080, ENSMUSG00000049414, Ttll1, Mcat, Scube1, Sult4a1, Gm49539, Pkdrej, Gtse1, ENSMUSG00000086424, Gm49469, Brd1, Ttll8, Panx2, Hdac10, Mapk11, Mir6959, Sbf1, Klhdc7b, Mapk8ip2, C230037L18Rik, Shank3, Lrrk2,
Pdzrn4, Gm49418, ENSMUSG00000116237, ENSMUSG00000097643, Gm17546, Scaf11, Gm32885, Rapgef3os1, ENSMUSG00000087397, Hdac7, Or11m3, Kansl2, Adcy6, Ddx23, Rnd1, Ddn, Prkag1, Gm49437, ENSMUSG00000116506, Rhebl1, Gm49442, Troap, Gm34284, Gm49478, Tmbim6,
ENSMUSG00000096448, Racgap1, ENSMUSG00000116250, Tfcp2, Dazap2, ENSMUSG00000097093, Bin2, I730030J21Rik, Tmdd1, Acvr1b, Smim41, Krt7, Gm671, Gm49501, Krt76, Eif4b, Itgb7, Rarg, Gm9918, ENSMUSG00000036305, Gm4544, Hoxc8, Hoxc5, Mir615, Gm10830,
ENSMUSG00000101356, Nfe2, Mir6963, Gtsf1, Pde1b, Slx4, Gm15885, Nagpa, Mir6364, Gm41414, Pmm2, Tmem186, Litafd, Rpl39l, Emp2, Tekt5, ENSMUSG00000088543, Txndc11, ENSMUSG00000080790, Gm6305, ENSMUSG00000115936, Mpv17l, Pdxdc1, Bmerb1, Ifitm7,
Marf1, Mir484, Abcc1, Ube2v2, Gm18334, Top3b, ENSMUSG00000087951, Gm49584, Ppil2, Hic2, Gm49573, Snap29, Pi4ka, Aifm3, Klhl22, Scarf2, ENSMUSG00000116777, Comt, Txnrd2, Gm49601, Cdc45, Ufd1, Klhl24, Yeats2, Parl,
Abcc5, Eif2b5, Fam131a, Magef1, 2510009E07Rik, Ehhadh, Senp2, Tra2b, Dgkg, Fetub, Gm8130, Eif4a2, St6gal1, Gm49514, Gm49516, Bcl6, Gm37419, Gm4521, Opa1, ENSMUSG00000101888, ENSMUSG00000097621, ENSMUSG00000087605, Xxylt1, ENSMUSG00000116793, Gm24879,
Wdr53, Fbxo45, Rnf168, Ubxn7, Dynlt2b, Pcyt1a, ENSMUSG00000116714, Snx4, Mylk, E130310I04Rik, Hacd2, ENSMUSG00000116840, Gm49706, Parp14, ENSMUSG00000086324, Kpna1, Fam162a, Mix23, Rabl3, Gtf2e1, Hgd, Ndufb4, Cox17, ENSMUSG00000095464, Adprh,
ENSMUSG00000097576, Poglut1, Gap43, Tigit, Drd3, Spice1, Cd200, Tmprss7, Tagln3, Gm6912, Morc1, Ift57, Trmt10c, Tomm70a, Nit2, ENSMUSG00000097876, Gm49579, St3gal6, Crybg3, Arl6, 4930547E14Rik, Epha6, ENSMUSG00000089685, Pros1, Gm22769,
4930453N24Rik, Chmp2b, Gbe1, 4930578N18Rik, Gm6032, Mrpl39, Cyyr1, Hemk2, Ltn1, Rwdd2b, Usp16, Cct8, B130034C11Rik, Krtap13-22, 4930553J12Rik, Krtap13-24, Gm49710, Hunk, ENSMUSG00000116582, Mrap, Urb1, ENSMUSG00000116543, ENSMUSG00000116782, A930006K02Rik, Gm49626,
Gm49625, Tmem50b, Son, Gart, Clic6, Setd4, Cbr1, Gm48979, ENSMUSG00000114993, Pigp, Ttc3, Vps26c, Dyrk1a, Ets2, Get1, ENSMUSG00000117324, Ripk4, A630089N07Rik, Tmem242, Serac1, Gtf2h5, Dynlt1a, Gm29719, Dynlt1b, Ttll2,
Mpc1, T, Qki, Gm16168, C030013G03Rik, Slc22a3, Igf2r, Gm49959, Mas1, Gm10512, Smok2a, Gm6705, Has1, Zfp160, Zfp229, Gm7805, Gm7072, Zscan10, ENSMUSG00000098964, Kctd5, Dnase1l2, Caskin1, Msrb1, Igfals, Spsb3,
Uqcc4, Unkl, Mir3547, Baiap3, Chtf18, Rpusd1, Haghl, Mir3082, Rab40c, Prr35, Pdia2, Rgs11, Fam234a, Luc7l, ENSMUSG00000117551, ENSMUSG00000118107, Gm50274, Gm17218, Atp6v0e, Bnip1, Uqcc2, Gm26724, Pacsin1, Snrpc, Gm49801,
ENSMUSG00000085846, Tcp11, Gm50238, ENSMUSG00000117171, Fance, Rpl10a, Gm49889, Tulp1, ENSMUSG00000066170, ENSMUSG00000097714, Brpf3, Gm49864, ENSMUSG00000087693, Srsf3, Gm16196, Cmtr1, Ccdc167, ENSMUSG00000117434, Mdga1, ENSMUSG00000103207, Ubash3a, Gm50218, Pde9a, Gm50102, Ndufv3,
Pknox1, ENSMUSG00000093323, Gm50455, Gm50222, 2310015A16Rik, Zfp871, ENSMUSG00000091968, Or10h28, Zfp414, ENSMUSG00000092602, Kifc1, Zbtb22, Rgl2, H2-DMa, Gm20496, ENSMUSG00000082103, Btnl7-ps, Atf6b, Dxo, Whr1, Nelfe, Skic2, 1110038B12Rik, Gm25744, Snord52,
Ly6g6e, Mir6975, H2-D1, H2-Q4, ENSMUSG00000079505, Cchcr1, Tcf19, Gm20483, Vars2, Mrps18b, H2-T7, Gm20545, ENSMUSG00000084750, Rpp21, H2-M3, ENSMUSG00000092556, ENSMUSG00000118642, Gm49857, Slc25a27, Cyp39a1, Enpp5, Supt3, Spats1, Aars2, Zfp318,
Klc4, Pex6, Gnmt, Cnpy3, Pex39, Mrps10, Guca1a, Taf8, Gm20517, Bysl, Med20, Kpna2-ps, Tomm6, Tomm6os, Frs3, Gm21981, Gm20596, Treml2, Oard1, Gm24071, Lrfn2, Gm49901, Rftn1, AY702103, Tbc1d5,
Pot1b, Stap2, Sh3gl1, Tnfaip8l1, Mydgf, Mir7b, Kdm4b, Mir6977, Tincr, Micos13, Rpl36, Catsperd, Prr22, Rfx2, Gm49887, Khsrp, Slc25a41, Gm17168, Gm49888, Tnfsf9, Gm11110, Obox6-ps1, Efna5, Fer, A930002H24Rik,
Mir6420, Man2a1, Txndc2, Rab31, Mtcl1, Gm49937, Gm20703, Myom1, Lclat1, Gm18068, Memo1, Yipf4, Gm31645, Birc6, Gm50021, Gm31818, Vit, ENSMUSG00000064770, Cebpzos, Gm17315, Cyp1b1, Galm, Dhx57, Morn2, Arhgef33,
Gm10190, Thumpd2, Eml4, Gm37549, Zfp36l2, Prepl, Camkmt, Gm30117, Srbd1, Pigf, Cript, Epcam, ENSMUSG00000117566, Gm15404, Cul2, Bambi, ENSMUSG00000084719, Gm50064, Wac, ENSMUSG00000117505, Gm50053, Gm50055, Gm50080, ENSMUSG00000092816, Thoc1,
Gm26244, Gm50033, Snrpd1, Mib1, Gm29199, ENSMUSG00000117573, Zfp521, Taf4b, Gm15485, 1700001G01Rik, ENSMUSG00000093274, B4galt6, Rnf125, Klhl14, 4930426D05Rik, Gm7788, Gm18085, Ino80c, Rmp24, Pik3c3, Polr2d, Gm16344, Iws1, ENSMUSG00000117650, ENSMUSG00000097363,
Map3k2, Gypc, Camk4, ENSMUSG00000097710, ENSMUSG00000088077, Nrep, Gm10549, Gm24432, ENSMUSG00000117727, Matr3, Paip2, Gm50163, Spata24, Gm50318, Cxxc5, ENSMUSG00000100320, Pfdn1, Eif4ebp3, Slc35a4, Apbb3, Zmat2, Gm19035, Pcdhb15, Pcdhga2, Gm29994,
Dele1, 1700086O06Rik, Rnf14, Fgf1, Gm31019, Rbm27, Gm4013, Stk32a, Dpysl3, Gm8390, Ythdc2, Ccdc112, ENSMUSG00000046487, Tmed7, Eif1a, Cdo1, Gm22791, Gm8468, ENSMUSG00000117765, Dtwd2, Gm16283, ENSMUSG00000086600, Prr16, ENSMUSG00000095482, Gm50447,
Gm50457, Snx24, Cep120, Csnk1g3, 4933434P08Rik, Zfp608, Gm4221, Gm8614, Gm50385, ENSMUSG00000117688, Gramd2b, Phax, C330018D20Rik, Prrc1, ENSMUSG00000086607, Gm26038, Dctn4, Rbm22, Tcof1, Slc6a7, Hmgxb3, Mir145a, Fbxo38, Spink10, Piezo2,
ENSMUSG00000118375, Oacyl, Grp, Lman1, Ccbe1, Gm15958, Gm50156, Chmp1b, Gm50169, Mir7219, Rnmt, Mims1, Ccdc68, Rab27b, 4930503L19Rik, Stard6, ENSMUSG00000117984, Ier3ip1, ENSMUSG00000117732, Katnal2, Atp5f1a, Haus1, Epg5, Setbp1, ENSMUSG00000117759,
Gm50179, Pard6g, Gm50195, Naa12, Txnl4a, Gm41790, Gm27239, Gm50293, ENSMUSG00000100430, ENSMUSG00000088143, Gm31265, Ptgr3, Cyb5a, ENSMUSG00000089744, Timm21, Gm50384, Gm50386, Gm50404, Dok6, Mir6984, Ppp6r3, Gm50374, Gm2141, ENSMUSG00000082848, Ndufs8,
Doc2g, Tbc1d10c, Ppp1ca, Gm50230, ENSMUSG00000117873, ENSMUSG00000117718, Lrfn4, Ccs, Ccdc87, Brms1, Yif1a, Rab1b, Pacs1, ENSMUSG00000118263, 4930481A15Rik, Fibp, Efemp2, Kat5, Gm16538, Znrd2, Gm50387, ENSMUSG00000098462, ENSMUSG00000098543, ENSMUSG00000098974, Dpf2,
Gm42067, Naaladl1, Snx15, Atg2a, Mir192, Mir194-2, Map4k2, ENSMUSG00000052188, Gpr137, Bad, Plcb3, Fermt3, Flrt1, Otub1, Cox8a, Naa40, Spindoc, ENSMUSG00000099923, ENSMUSG00000095690, Slc22a6, Slc3a2, Gm25855, Gm25894, ENSMUSG00000108414, Stx5a,
Tex54, Nxf1, Polr2g, Ttc9c, Ints5, B3gat3, Mta2, Rab3il1, Fads1, ENSMUSG00000118330, Ddb1, Tkfc, Vps37c, Ptgdr2, Ms4a8a, ENSMUSG00000099757, ENSMUSG00000100529, Ms4a6d, Or10q3, ENSMUSG00000086213, Or10q12, Cep78, C130060C02Rik, Mir496b, Foxb2,
Ostf1, Nmrk1, ENSMUSG00000088601, ENSMUSG00000053279, Zfand5, Gda, 1110059E24Rik, Abhd17b, Gm22144, Ptar1, 2610016A17Rik, Rfx3, Gm28228, Cdc37l1, Brd10, Gm50373, ENSMUSG00000118374, Dkk1, Prkg1, Rnls, Lipa, Gm50116, Btaf1, Kif11, Cep55,
Gm23300, Noc3l, Zfp518a, Mir8092, Pik3ap1, Slit1, Frat2, Rrp12, Ubtd1, Morn4, Zfyve27, R3hcc1l, Gm34636, ENSMUSG00000092250, Entpd7, Gm24400, Pkd2l1, Gm20538, 4930414N06Rik, Tlx1os, Gm50196, Hps6, Nolc1, Gbf1, Trim8,
Arl3, Sfxn2, Pcgf6, Pdcd11, Calhm3, Stn1, AA387883, Gm30381, Smndc1, ENSMUSG00000117768, Gm50393, Shoc2, Bbip1, Gm50191, Acsl5, Gm31912, ENSMUSG00000067063, Tdrd1, Fhip2a, B230217O12Rik, Gm50285, Pnliprp1, Spmip5, Slc18a2, Gm29261,
Gm50440, ENSMUSG00000118291, ENSMUSG00000043623, Fam204a, ENSMUSG00000117790, ENSMUSG00000096578, Mplkipl1, Rpp38, Suv39h2, Cdnf, Msantd7, Hspa14, ENSMUSG00000087355, Bend7, ENSMUSG00000081005, Upf2, A230108P19Rik, ENSMUSG00000087485, Usp6nl, ENSMUSG00000075538, Gm13217, Atp5f1c, Kin, Itih5, Sfmbt2,
Gm23877, Gm13292, Itga8, Mindy3, Trdmt1, Hacd1, Stam, Stamos, ENSMUSG00000086340, Gm25147, ENSMUSG00000081619, ENSMUSG00000083070, Msrb2, Gm13346, Gm13380, Gpr158, ENSMUSG00000082516, Apbb1ip, Spopl, ENSMUSG00000083796, Gm24875, Nelfb, Ndor1, Tmem203, Man1b1,
Clic3, C8g, Fbxw5, ENSMUSG00000083043, Mamdc4, Phpt1, Lcn8, Kcnt1, Snora17, Abo, Surf1, Gm13397, Gm13398, Dbhos, Sardh, Brd3os, ENSMUSG00000085766, ENSMUSG00000086560, Mrps2, ENSMUSG00000063611, Gtf3c5, ENSMUSG00000078061, Gm13385, Setx, ENSMUSG00000089597,
Slc27a4, Dync2i2, Set, Spout1, Lrrc8a, ENSMUSG00000100747, Prrx2, Ncs1, Exosc2, Gm13427, LOC139307843, Lamc3, Dnm1, Mir8093, Lrsam1, Rpl12, Garnl3, ENSMUSG00000085987, ENSMUSG00000083503, Gm13408, AI182371, Gltd3, Gm35202, Mrrf, Rbm18,
Or1j9-ps1, Or5c1, Pdcl, Zbtb26, Gm44283, Gm13589, ENSMUSG00000095278, Psmb7, Olfml2a, Golga1, ENSMUSG00000098367, ENSMUSG00000099117, Nmi, Gm13521, Fmnl2, ENSMUSG00000084938, 4930555B11Rik, Acvr1c, Acvr1, Baz2b, Ly75, Tbr1, Slc4a10, Dpp4, Scn2a,
Csrnp3, Galnt3, Gm28638, ENSMUSG00000087043, Gm23328, Cers6, Gm38377, Spc25, Dhrs9, Lrp2, Ppig, ENSMUSG00000084794, Cdca7, Chrna1os, ENSMUSG00000085387, Hoxd13, Hoxd11, Hoxd8, Hnrnpa3, Gm24574, Ift70b, Gm13649, Ube2e3, Gm13673, Cerkl,
ENSMUSG00000084107, Zc3h15, Itgav, ENSMUSG00000081801, Gm13684, Selenoh, Med19, Tmx2, Gm28635, Zdhhc5, Clp1, Cnot12, Or5m3b, ENSMUSG00000080752, Or4c35, Ptpmt1, ENSMUSG00000091037, Acp2, ENSMUSG00000086206, Ddb2, Pacsin3, Arfgap2, Zfp408, Ambra1, Chrm4,
Mdk, ENSMUSG00000087018, Gm13780, Slc35c1, Ext2, ENSMUSG00000083009, Hsd17b12, Gm10800, Fbxo3, 4931422A03Rik, Dnajc24, ENSMUSG00000074981, Mpped2, Gm45346, Lin7c, Ccdc34, Slc5a12, Nop10, Chrm5, Tmco5b, Aqr, Zfp770, Dph6, Gm13972, Cdin1,
Gm13977, Gm25514, Fam98b, Rasgrp1, Eif2ak4, Srp14, Knstrn, Ivd, Spint1, Ino80, ENSMUSG00000082369, Ndufaf1, Rtf1, Rpap1, Mga, Pla2g4d, Snap23, AV039307, Ttbk2, Tmem62, ENSMUSG00000105465, Ccndbp1, Epb42, Ctdspl2, Mageb3,
Eif3j1, ENSMUSG00000104603, Trim69, ENSMUSG00000081219, Bloc1s6, Bloc1s6os, ENSMUSG00000065851, Dut, ENSMUSG00000053615, Secisbp2l, Slc27a2, ENSMUSG00000088200, Gabpb1, ENSMUSG00000098024, Trpm7, Blvra, Stard7, ENSMUSG00000103957, Mall, Mtln, Acoxl, Gm29010, Zc3h6, Gm10762, Ckap2l,
Gm14023, Il1a, Idh3b, Tmem239, Ddrgk1, ENSMUSG00000084694, ENSMUSG00000087405, Rnf24, ENSMUSG00000081652, Prnp, Prn, Pcna, ENSMUSG00000087377, Mcm8, Trmt6, Lrrn4, Fermt1, ENSMUSG00000086478, ENSMUSG00000083879, Gm14210, Pcsk2, Pcsk2os1, ENSMUSG00000086384, Gm11687, Ovol2
